# mboat7

Organism: Homo sapiens
Source: Harmonizome dataset GeneRIF Biological Term Annotations
Set type: biological term
Association: gene-biological term associations from literature-supported statements describing functions of genes
Measurement: association by literature curation

membrane bound O-acyltransferase domain containing 7. This gene encodes a member of the membrane-bound O-acyltransferases family of integral membrane proteins that have acyltransferase activity. The encoded protein is a lysophosphatidylinositol acyltransferase that has specificity for arachidonoyl-CoA as an acyl donor. This protein is involved in the reacylation of phospholipids as part of the phospholipid remodeling pathway known as the Land cycle. Alternative splicing results in multiple transcript variants. [provided by RefSeq, Mar 2009] (NCBI Entrez Gene Database, 79143)

Genes (2):
LPCAT3 MBOAT7
